microRNA set: Sidt1
Species: Mus musculus
Database: miEAA, miRTarBase mature

microRNAs (1):
- mmu-miR-15a-5p
